CDC7
Homo sapiens, Harmonizome dataset KEA Substrates of Kinases

cell division cycle 7. This gene encodes a cell division cycle protein with kinase activity that is critical for the G1/S transition. The yeast homolog is also essential for initiation of DNA replication as cell division occurs. Overexpression of this gene product may be associated with neoplastic transformation for some tumors. Multiple alternatively spliced transcript variants that encode the same protein have been detected. [provided by RefSeq, Aug 2008] (NCBI Entrez Gene Database, 8317)

Link: http://www.ncbi.nlm.nih.gov/gene/8317
Set type: kinase
Association: substrate-kinase associations from low-throughput or high-throughput phosphoproteomics data
Measurement: association by data aggregation

Genes (6):
- CLSPN (claspin)
- CHAF1A (chromatin assembly factor 1 subunit A)
- CDK4 (cyclin dependent kinase 4)
- RAD18 (RAD18 E3 ubiquitin protein ligase)
- MCM2 (minichromosome maintenance complex component 2)
- PSIP1 (PC4 and SRSF1 interacting protein 1)
